Organism: Rattus norvegicus
Source: miEAA, miRWalk GO mature

microRNAs (1):
rno-miR-1-3p

microRNA set: GO0010507 negative regulation of autophagy
